Transcription factor: CREBZF (CREB/ATF bZIP transcription factor)
Species: Homo sapiens
Database: ChEA3 tissue library, skin
Content: genes co-expressed with the factor in samples of this tissue

Co-expressed genes (299):
KHDC4, LUC7L3, RBM12B, RBM39, OGT, MYSM1, MEOX2, CCDC14, CLIP4, AP000769.1, RP11-42L13.3, AC000374.1, OR8B6P, RP13-492C18.2, TPTE, BAGE2, MORC4, NBPF5P, ANKRD18A, OR8B9P, MYH4, RP11-601H16.1, OR8B2, AC073091.2, CTD-2269E23.3,
RP11-335E8.1, ZNF800, SUCLA2P2, RYR2, FNBP4, NF1P6, RP11-467M13.3, SRSF1P1, ADAM22, OR51I1, ZRANB2, BX004987.1, SLITRK5, RP11-275A14.1, MYH13, GS1-600G8.4, ATXN3L, OR52D1, DPY19L3, POTEI, OR10D3, PES1P1, SOX5, OR51M1, OR8D1,
PCDHA3, OR8G2P, AC104389.31, RP11-299H22.3, OR8D2, SPICE1, OR51B6, OR51Q1, MYH1, EIF3FP1, EPHA3, AKAP8P1, PCDHA8, OR51B3P, POTEG, CCDC144BP, CPSF6, OR51B8P, RP11-536C10.10, NFYAP1, OR51B2, OR8X1P, ALK, OR8G1, OR8B10P,
ANKRD30A, CCDC144NL, MED15P7, ARGLU1, OR8B8, GOLGA2P11, DNM3, OR51I2, MED15P1, ZFPM2, OR8B4, OR8G3, ZNF780B, OR51J1, POTEE, CENPIP1, SYTL5, DDX17, RPL32P14, PPFIBP1, RP11-419C19.3, AHSA2P, FAM241A, SFT2D2, TUFMP1,
DUXAP9, OR8B3, NF1P8, PNISR, RP11-697E23.1, AC009310.1, PMPCAP1, SPATA31C2, OR8C1P, RP11-419C19.1, BTAF1, WDR27, ACP6, CTD-2269E23.2, BIRC6, ZFC3H1, RPP40P1, RP11-262H14.5, RP11-345K9.3, TMPRSS5, ITPRID2, OR51A10P, TMTC2, ZSWIM6, GRAMD4P2,
NPIPB9, SORCS1, TAF1, SLC5A3, SLC25A24P1, DCAF16, SLC26A2, IRS2, DCAF8, OR8A2P, PCDHA2, GOLGA8A, AACSP1, PCDHA7, SUCLG2P4, SALL4P1, COL19A1, TBC1D4, OR8B1P, RP11-15J10.8, GRIA2, RP11-124L9.2, FAR2P1, PCDHA10, RP11-498E11.2,
AGMO, FTO, MZF1, NSUN5P1, GTF2IP13, FAR2P2, AC136616.1, TRPM3, RAC1P9, RP11-536C10.26, HP1BP3, RP11-702C7.1, DMRTA1, KYNU, SREK1, WI2-88277B6.1, LA16C-3G11.7, WDPCP, SLC16A6P1, HERC2P2, SLC6A10P, YTHDC2, OR3D1P, TBX10, EYA4,
SMG1P5, FAR2P4, AC104057.1, PHF2P2, CHD6, USP32P2, SRSF11, STX16, RP4-789D17.4, GRM8, TUBB8P1, MBTD1, RCOR3, AC104073.1, RP11-667F9.1, ACTBL2, AL589743.1, UGGT2, NOPCHAP1, UHRF2, DIDO1, MTAP, ZDHHC17, RP11-848G14.5, FOXR2,
RBM15, RP11-1415C14.3, KIF21A, RP11-454P7.3, RP11-746P2.6, OR51K1P, PDE3A, CNTNAP3B, MS4A13, ZNF736, CTD-2134P3.2, LUC7L2, ARHGAP12, MDM4, RP11-746P2.3, INTS4P2, RSRP1, CTDSPL2, AL356585.1, AL356585.2, SCART1, OR8Q1P, CLPSL1, ABCC6P1, RPL32P3,
VN1R53P, RP11-378I6.2, ERBB3, AC002075.3, BICD1, TANC1, VPS13C, ZNF431, ZDHHC21, FSIP2, RP13-146A14.1, POU2F1, DNM1, RP11-378I6.3, MON2, ERO1B, NBEA, TAS2R3, TFAP2B, PCDHA4, WASH5P, NBPF4, BMS1P22, MOCOS, KCNV2,
COL9A3, POLR2J2, SRSF2, SLC25A36, NAIP, AC000362.1, SFPQ, OR8B7P, CDK13, ZMYM2, PCF11, ADGRV1, ZNF224, OR6L2P, ZC3H11A, POTEH, BX072566.1, UGT8, PHF14, RGPD2, RP11-381O7.3, MMP16, ARID1B, ATAD2B, RP11-488L18.4,
THADA, LRIG2, OR51AB1P, ORC4, NF1, GAMTP2, NAALAD2, PLEKHA1, RP11-728D14.6, UBE2V1P12, TMEM161B, BRWD3, RPAP2, TRMT13, INTS4P1, SHISA9, CYSLTR1, KDM4C, OR13G1, RP11-1023L17.2, CHRM3, OR51B5, NTN3, PHB2
